GO term: inositol monophosphate phosphatase activity
Species: Canis lupus familiaris
Database: Gene Ontology annotations
Description: Catalysis of the reaction: myo-inositol phosphate + H2O = myo-inositol + phosphate.
Identifier: GO:0052834
Parent terms: is a inositol phosphate phosphatase activity
Child terms with annotated genes: inositol monophosphate 1-phosphatase activity (2)
Aspect: molecular function
Evidence codes: IEA electronic annotation

Genes annotated directly (2):
- IMPA1 (inositol monophosphatase 1): enables, IEA
- IMPA2 (inositol monophosphatase 2): enables, IEA
